# nucleoside metabolic process

Organism: Schizosaccharomyces pombe
Source: Gene Ontology annotations
Aspect: biological process
Evidence codes: IEA electronic annotation

The chemical reactions and pathways involving a nucleoside, a nucleobase linked to either beta-D-ribofuranose (a ribonucleoside) or 2-deoxy-beta-D-ribofuranose, (a deoxyribonucleoside), e.g. adenosine, guanosine, inosine, cytidine, uridine and deoxyadenosine, deoxyguanosine, deoxycytidine and thymidine (= deoxythymidine).

Genes annotated directly (3):
- mta1 (S-methyl-5-thioadenosine phosphorylase): involved in, IEA
- SPOM_SPAC1805.16C (purine nucleoside phosphorylase): involved in, IEA
- SPOM_SPCC285.05 (purine nucleoside transmembrane transporter): involved in, IEA

Further genes annotated to more specific terms (25):
ade2 adi1 ado1 apt1 cdd1 hpt1 isn1 mde1 mri1 nrk1 pgm2 pud1 qng1 SPOM_SPAC1039.02 SPOM_SPAC17G6.03 SPOM_SPAC9.06C SPOM_SPBC1861.05 SPOM_SPBC800.11 SPOM_SPBC8D2.18C SPOM_SPCC1020.07 suc22 ura5 urh1 urh2 utr4

Identifier: GO:0009116
Synonyms: nucleoside metabolism
Parent terms: is a nucleobase-containing small molecule metabolic process; is a carbohydrate derivative metabolic process
Child terms with annotated genes: pyrimidine nucleoside metabolic process (9); ribonucleoside metabolic process (21); 2'-deoxyribonucleoside metabolic process (2); nucleoside biosynthetic process (11); nucleoside catabolic process (6); purine nucleoside metabolic process (20); pyridine nucleoside metabolic process (1)
